Organism: Caenorhabditis elegans
Source: WormEnrichr library GO Molecular Function 2018
Set type: genes annotated to a Gene Ontology molecular function

Genes (104):
aha-1, aptf-3, aptf-4, blmp-1, C09F5.3, camt-1, ceh-16, ceh-22, ceh-34, ceh-37, cep-1, ces-1, ces-2, cfi-1, che-1, cku-70, cku-80, cky-1, clk-2, cps-6, daf-12, daf-16, dpy-27, dve-1, egl-38,
egl-44, fax-1, fkh-6, flh-1, flh-2, flh-3, fos-1, grh-1, hlh-14, hlh-2, hlh-25, hlh-27, hlh-3, hmg-5, hsf-1, jmjd-3.1, jmjd-3.2, jmjd-3.3, jun-1, K04C2.2, lag-1, let-381, let-391, lin-1, lin-22,
lin-31, lin-32, lin-39, mbd-2, mdl-1, med-1, mef-2, mxl-1, myrf-1, myrf-2, nfi-1, nfyc-1, nhr-6, nhr-67, nob-1, nsy-7, pat-9, pha-4, phm-2, plp-1, plp-2, pop-1, rpa-1, rpa-2, scrt-1,
sdc-3, sel-7, skn-1, smg-6, smg-7, snai-1, snpc-1.1, snpc-1.2, snpc-1.3, sox-3, sta-1, syd-9, szy-5, taf-1, taf-2, tbx-35, tra-1, trt-1, unc-120, unc-30, unc-86, unc-98, utx-1, vab-15, Y56A3A.28,
zfp-2, ztf-16, ztf-17, ztf-3

Set: sequence-specific DNA binding (GO:0043565)
